# extracellular matrix assembly

Organism: Canis lupus familiaris
Source: Gene Ontology annotations
Aspect: biological process
Evidence codes: IBA biological aspect of ancestor; IEA electronic annotation; ISS sequence or structural similarity

The aggregation, arrangement and bonding together of the extracellular matrix.

Genes annotated directly (5):
- HAS1 (hyaluronan synthase 1): involved in, IBA; IEA
- HAS2 (hyaluronan synthase 2): involved in, IBA; IEA
- QSOX1 (quiescin sulfhydryl oxidase 1): involved in, IBA; IEA
- QSOX2 (quiescin sulfhydryl oxidase 2): involved in, IBA
- TGFB1 (transforming growth factor beta 1): involved in, IEA; ISS

Genes annotated directly: involved in, IEA (5):
DAG1, ELN, GPM6B, HAS3, PRICKLE1

Further genes annotated to more specific terms (12):
EFEMP2, EMILIN1, FBLN5, FBN1, LAMB1, LAMB2, LAMB3, LAMB4, MFAP4, MYH11, NTN4, PXDN

Identifier: GO:0085029
Parent terms: is a cellular component assembly; is a extracellular matrix organization
Child terms with annotated genes: elastic fiber assembly (6); basement membrane assembly (6)
